Organism: Mus musculus
Source: Rat Genome Database disease ontology annotations
Evidence codes: IAGP association of genotype and phenotype; ISO sequence orthology

Genes annotated directly (3):
- Foxh1 (forkhead box H1): IAGP from MouseDO
- Prrx1 (paired related homeobox 1): ISO from OMIM; ISO from CTD PMID:23444262; ISO from ClinVar PMID:25741868
- Trappc10 (trafficking protein particle complex 10): IAGP from MouseDO

Disease: agnathia-otocephaly complex
A physical disorder characterized by mandibular hypoplasia or agnathia, ventromedial auricular malposition (melotia) and/or auricular fusion (synotia), and microstomia with oroglossal hypoplasia or aglossia. Holoprosencephaly is the most commonly identified association, but skeletal, genitourinary and cardiovascular anomalies and situs inversus have been reported.
Identifier: DOID:0060341
Synonyms: agnathia-holoprosencephaly; agnathia-holoprosencephaly-situs inversus syndrome; AGOTC; dysgnathia complex; dysgnathia complex, agnathia-holoprosencephaly; otocephaly
Parent terms: is a physical disorder; is a holoprosencephaly; is a Jaw Abnormalities
